Disease: Cerebellar Diseases
Species: Homo sapiens
Database: DisGeNET, all sources
UMLS: C0007760
Class: Disease or Syndrome

Score 0.3 or more (7):
NOS1, CASK, ZEB2, RPGRIP1L, TINF2, AHI1, PTF1A

Score 0.1 to 0.3 (1):
ZNF423

Score below 0.1, mostly text-mined (58):
CACNA1A PMM2 GRM1 ATXN3 ATM FXN PDYN PRKCG PSEN1 ATXN2 ATXN8OS SPTBN2 SGCE NOP56 KIF1C TWNK ATP1A3 ATP7A CTSD ELAVL3 ERBB2 FLNC FMR1 GAD1 GRID2
HSPA5 IFNG KCNA1 LY6E MAZ MEF2A MTR COXFA4 PRNP ATXN1 ATXN7 SCN10A CCL21 TPO ZIC1 CYP7B1 HOMER3 MAD2L1BP PHF14 ABCA8 AFG3L2 TPPP POLG2 KIF1B SYNE1
PLEKHG4 TBK1 NKX1-1 ANO10 SLC17A7 SIL1 ZIC4 C9orf72
